Stress response: other
Caenorhabditis elegans, WormCat

Genes (49):
F17C11.11, dod-21, tbc-20, gsto-1, W01B11.6, bre-2, dod-20, gpx-7, cgp-1, T28A8.6, clpp-1, F59B1.8, bus-24, lec-10, tbc-13, hsp-60, tbc-16, hif-1, E01A2.8, dec-7, sqrd-1, gst-11, ttc-36, gpx-6, vhl-1,
pcm-1, poml-4, selt-1.1, Y39B6A.1, tbc-7, trx-3, poml-1, let-504, nnt-1, M03A1.3, parg-2, kel-8, mtl-2, ZC334.7, fbxb-44, mlk-1, cest-32, T14G8.3, poml-2, rhy-1, hpo-9, tbc-1, poml-3, K01A2.5
